developmental and epileptic encephalopathy 117
Drosophila melanogaster, Alliance of Genome Resources disease annotations

A developmental and epileptic encephalopathy that is characterized by global developmental delay, hypotonia, delayed walking or inability to walk, and variably impaired intellectual development with poor or absent speech and that has material basis in heterozygous mutation in the SNAP25 gene on chromosome 20p11.

Identifier: DOID:0110683
Synonyms: CMS18; congenital myasthenic syndrome 18; congenital myasthenic syndrome 18 with intellectual disability and ataxia; DEE117
Parent terms: is a autosomal dominant disease; is a physical disorder; is a developmental and epileptic encephalopathy; is a congenital myasthenic syndrome
Evidence codes: IEA electronic annotation

Associated genes (2):
- Snap24 (Synaptosomal-associated protein 24kDa): implicated via orthology, IEA based on SNAP25 (Hsa)
- Snap25 (Synaptosomal-associated protein 25kDa): implicated via orthology, IEA based on SNAP25 (Hsa)
